Organism: Macaca mulatta
Source: Gene Ontology annotations
Aspect: biological process
Evidence codes: IEA electronic annotation

Genes annotated directly (1):
- STOML2 (stomatin like 2): involved in, IEA

Further genes annotated to more specific terms (277):
UCP3, CLN3, ABCA7, PITPNM2, PPARD, SLCO1C1, STRA6, LCAT, FABP12, TMEM41B, PLA2G2A, LEP, DRD2, ATP8B1, PLSCR3, DRD4, CERT1, SLC44A4, SCARB2, TSKU, VPS13A, PRELID3A, PLSCR2, FABP6, FABP4,
OSBPL6, SPNS1, F6W7U4, PLEKHA3, ABCG5, OSBPL1A, CPT1B, VAT1, SPART, UCP2, SLC27A5, SLC2A1, ATP8B2, APOM, PLA2G5, CRABP1, CIDEB, NMUR2, SLC44A2, RELCH, ATP8B4, TIPE3, SURF4, SLC25A17, OSBPL9,
DCTN1, OSBPL3, ABCD4, VPS13D, ATP11A, BLTP3A, PITPNM3, GRAMD1A, LOC715778, ABCC1, MTTP, CDC50A, PLA2G4A, A0A5F8AF03, ABCB11, ABCA4, ABCA13, APOL6, CRABP2, SOAT2, ABCC4, VPS52, OSBP, NCOA1, SLC5A8,
RAB7A, SLC10A2, ABCA12, STAR, LIPG, PNPLA8, TRIAP1, PLA2G2C, PLA2G2D, FABP5, SLC22A1, PLPPR4, SERINC3, ANO7, ABCB4, ABCB1, LBP, NOS2, LYN, ABCA3, SLC22A2, PLA2G2F, PLA2G12A, ABCG1, ABCC2,
PRELID2, APOL4, A0A1D5RA07, VPS54, SLC27A6, DRD3, FABP7, RPS6KB1, CETP, STARD3NL, KCNQ1, SCARB1, PHETA2, TTPA, XKR7, P2RX7, SERAC1, LOC717517, MSR1, ATP9A, SLC22A6, PLEKHJ1, PRELID1, RBP2, GLTP,
SLCO1A2, LDLR, GRAMD1C, PLA2G2E, NCOA2, SLC27A1, A0A5F8AAQ7, STARD5, STARD3, NPC2, SCP2, FABP2, BDKRB2, APOH, ATP11B, GRAMD1B, PLSCR1, SERINC5, SLC27A2, LRP10, ESYT3, VPS13C, ATG9A, ATP10D, ABCD3,
APOBR, VDAC2, ESYT1, SLCO3A1, CIDEA, RBP4, LOC100425888, SLC10A1, SLC25A20, ATP8A1, SOAT1, APOA2, PITPNA, CPTP, SAR1B, VMP1, LDLRAP1, ABCC11, PSAP, ABCD1, SLC22A7, MFSD2B, SLC66A2, ABCG8, SLC44A1,
ATP9B, PLA2G3, TPCN2, XKR4, SLCO1B3, PIP4K2A, FABP1, PLA2G12B, OSBPL11, ANO3, PRELID3B, VPS53, STARD7, ATP8A2, PDZD8, ARV1, ABCA2, APOC1, TRPC5, APOB, LYPLA1, PCTP, PLEKHA8, TSPO2, PLA2G1B,
C2CD2L, OSBPL8, SLC27A3, ABCA6, PMP2, ATG9B, FABP3, ABCA8, ABCA5, ABCA1, ATP10A, APOA1, RFT1, PITPNC1, ATP10B, APOC2, INHBA, PLSCR4, OC90, PITPNB, OSBPL2, SLC51B, SGPP1, NPC1L1, APOA4,
NPC1, LOC699486, WNK4, SLCO2A1, APOE, ACE, SLC44A5, VAPA, ATP11C, OSBPL7, ANO4, SLC51A, ARF1, CDC50B, FABP9, OSBPL10, SLC10A4, SLC44A3, CPT2, OSBPL5, BLTP3B, ABCD2, ATP8B3, PLTP, CD36,
APOA5, PLSCR5, GM2A, APOLD1, SPNS2, PROCA1, ESYT2, ABCG4, APOL2, MFSD2A, CIDEC, ABCA9, VPS51, VAPB, APOD, ANO5, SLC10A5, STARD4, SLC27A4, ACSL1, SLC10A6, GOT2, A0A1D5QLV4, ANO6, SLC22A8,
PITPNM1, XKR8

GO term: lipid localization
Any process in which a lipid is transported to, or maintained in, a specific location.
Identifier: GO:0010876
Synonyms: lipid localisation
Parent terms: is a macromolecule localization
Child terms with annotated genes: lipid transport (277)
